Urothelial Carcinoma
Homo sapiens, Enrichr library DisGeNET

Set type: genes associated with a disease
Resource: https://www.disgenet.org

Genes (256):
TSC2, FGFR2, BCL2, GRIK2, IGF2, CDKN1A, HDAC2, CASP4, COL11A2, EIF4E, DDIT3, FGFR1, PTP4A3, THBS1, RECK, FOXM1, MST1, DOC2A, DECR1, PIK3CB, TMSB4X, GAB1, ENG, OGG1, MIR10A,
KISS1, TRPV2, NDN, DAPK1, FGFR3, S100A1, PINX1, CCND1, PTK2B, SLC22A3, MTR, LGALS4, MIR21, SULT1A1, EIF5A2, CDKN1B, GSTK1, GSTM1, ITK, PTCH1, PTGS2, MAP1LC3B, HMGB1, MAD2L1, ERBB2,
ERCC2, KDR, TMPRSS13, MLH1, ALKBH2, MSMB, MAP1S, ADAM9, RRM2, MIR100, CXCL8, HSPA1B, EGF, MIR205, MT-CO2, WNT5A, UBE2M, GSTP1, MXI1, CBX7, IGFBP5, FBLN5, CYP2E1, CTNNA3, TP53,
MMP9, MDM2, KAT2A, NFKB1, HDAC1, NUMA1, EP300, CCAR2, COL13A1, RSF1, HSPA2, HSPA1A, HAS3, PRAME, CD34, FGF7, CCL20, CDC20, KRT19, POU5F1, BSG, KAT2B, TERT, ERCC1, BOK,
BGN, BRINP1, WWOX, MSH2, KCNN3, ALK, MSI1, GABPA, GPR87, PTEN, CD274, CUL1, IFNA2, MTOR, MYC, HDAC8, HSPA5, S100A4, GATA3, CDKN3, NFE2L2, KISS1R, CREBBP, PARP1, LMLN,
CLDN5, SLITRK6, LUM, PIK3CA, TIMM8A, CYBB, TRPM8, CDKN2A, DAB2IP, PCNA, MIB1, TUG1, CIB1, NME5, HLA-DMA, MMP2, ANGPTL4, MAK16, HRAS, IGF1, NOTCH1, NID2, GSTT1, HPGDS, AHR,
LMNA, PTBP1, NR3C1, MIR210, HDAC9, GZMB, MKI67, GSTO1, KCNK17, HIF1A, CYP1B1, CEBPD, GSTM2, ALKBH3, AKT1, SMAD3, SNAP25, RNF2, TNFSF10, CDC42EP3, LIAT1, EPHA2, FABP2, DNMT3B, TGFB2,
LOC110806263, COL4A1, CASP3, XRCC1, CEBPA, PNO1, AR, KRT20, SDC1, EGFR, SH3GL2, RBMS3, CYP2A13, FHIT, MUC1, KRAS, SAI1, MMD, MLRL, PIK3R1, SGSM3, SRRM2, ELAVL3, PDGFRB, SH3BGRL3,
PPL, RPS6KB1, SHH, S100B, TNF, TNFRSF12A, EMP2, CISH, STMN1, CASP8, CTAG1A, ZNF671, DUSP1, PLA2G4A, PTOV1, GSTO2, SLCO6A1, AURKA, EZH2, XPO5, MET, UPK3A, MAP2K7, CTAG1B, CSF2,
CCNE1, ATR, UCA1, TGFBI, RASSF1, VEGFA, PDCD1, PIK3CD, DAB2, TMEM67, KPNA2, PIK3CG, DCN, DNMT1, CSAG2, MIR145, RAF1, ERBB3, IL6, CSAG3, DHCR24, CXCL2, GSN, DLL1, UGT2B7,
IFNL2, DNMT3A, EFNA1, INHBA, FGF2, HOTAIR
